# FOXM1 (forkhead box M1)

Organism: Homo sapiens
Source: ChEA3 tissue library, lung
Content: genes co-expressed with the factor in samples of this tissue

Co-expressed genes (300):
NCAPD2, GTSE1, CDCA5, LMNB2, ESPL1, KIF18B, PLK1, CHAF1A, MCM7, TCOF1, TPX2, KIF2C, TIMELESS, INCENP, MCM2, ZWINT, MYBL2, PRC1, SPAG5, RACGAP1, FEN1, CDC25A, KIF4A, CDC20, SMPD4,
BUB1B, ARHGAP11A, SSRP1, CENPO, UHRF1, U2AF2, KIF20A, LMNB1, ASF1B, MCM4, ORC1, IRAK1, MKI67, PTBP1, KIFC1, NCAPG2, CKAP2L, PLK4, PRR11, CEP55, NSD2, ALYREF, CDC45, DHFR, TRIM28,
NCAPH, KIF23, CCNA2, TYMS, EIF5A, RP11-381E24.1, DTL, NCAPG, NUP188, FANCI, CAD, CTD-2318O12.1, TTK, NCAPD3, PELP1, KIF11, NDC1, KPNA2, TICRR, CLUH, CBX1, DNMT1, CCNF, CDK1, HNRNPL,
PPM1G, SAPCD2, POLD1, SMC1A, POC1A, CDC25C, HNRNPUL1, STIL, RFWD3, TUBB, HMMR, TACC3, TEDC2, NUF2, RUMY2, RECQL4, NUSAP1, AHCY, YBX1, HASPIN, RABL6, DYNC2I2, ZMYND19, XRCC3, LARP1,
NONO, HNRNPAB, TOMM40, WDR62, HCFC1, POLA2, SPINDOC, DEPDC1, ATAD3A, TMPO, SMC4, TMEM201, GEMIN4, SMC2, EXO1, GPRIN1, NACC1, EFTUD2, RP11-22B23.2, SHCBP1, KIF15, NOLC1, EIF4G1, CKAP5, RANGAP1,
H2AX, TCF19, NUP205, CCNB2, E2F1, TOPBP1, GINS1, BUB1, PSMD2, POLE, RP11-551L14.7, CCDC86, TTLL12, RAVER1, PRR22, PES1, TK1, PKN3, TUBB4B, SENP3, ZC3H18, MCM3, HDGF, KHSRP, KIF22,
LRRC59, USP5, CCT3, TUBG1, NUCLEOLIN, KIF24, LIG1, DEPDC1B, NEMP1, RAD54L, CCT7, ENTR1, EIF4H, CDT1, CDK2, MCM5, RPS6KA4, PRPF19, ANLN, RRM1, RRS1, DARS2, CCT5, ASPM, E2F8,
FBXO5, TOP3A, FANCG, SUPT16H, RUMY3, PKMYT1, CARM1, SAE1, ERCC6L, CIZ1, RNF40, STIP1, UNG, RUMY4, JPT2, DPH2, DHX33, RRP1B, BOP1, TSR1, SLC25A10, SGTA, TRAP1, ILF3, FBL,
IQGAP3, CENPF, NUP62, LRRC20, PGAM5, DDIAS, LETM1, THOP1, SNRPA, TAF6, HIRA, TARS1, BAZ1B, MTA2, KPNB1, PAICS, UCK2, VARS1, SMARCD1, FKBP4, MELK, DHX9, TWNK, CKAP2, PPP1R14B,
DNAAF5, ZNF488, SRRT, DNA2, EIF3B, DROSHA, GCN1, KIF14, WDR5, IPO9, DDX54, ECT2, TCF3, MDC1, RAC3, PAQR4, SERBP1, KNL1, MCM6, BLM, QSOX2, ABCF2, XPO5, CENPE, SAMD1,
RCC2, PARP1, CDC7, SHMT1, ZNF768, CS, LIN9, ATP5MF-PTCD1, RNF26, GEMIN5, TRMT61A, WDHD1, TFDP1, SLC5A6, PCNA, DLGAP5, PRRC2A, SART1, MCIDAS, CDCA8, ERCC2, MEN1, NELFB, MTHFD1, SCRIB,
SPDL1, PRMT5, PKM, NAT10, CENPI, TRIP13, CCT2, MAZ, NSUN2, PLCB3, PPP5C, XPO1, POLR1A, DCAF15, HROB, MRGBP, TARBP2, TOP2A, ATAD2, HNRNPM, TONSL, POFUT1, CENPH, MSH2, URB2
